Organism: Mus musculus
Source: miEAA, miRWalk GO mature

microRNAs (8):
mmu-miR-301b-3p, mmu-miR-9-5p, mmu-miR-223-3p, mmu-miR-297a-5p, mmu-miR-181a-5p, mmu-miR-758-3p, mmu-let-7b-5p, mmu-miR-30e-5p

microRNA set: GO0003730 mrna 3 utr binding
